GO Molecular Function 2026
Organism: Homo sapiens
Source: Enrichr
Each entry lists genes annotated to a Gene Ontology molecular function.

## Adenosine Receptor Binding (GO:0031685)
Genes: ADA2, NECAB2, P2RY1, P2RY2, USP4

## Lysophosphatidic Acid Phosphatase Activity (GO:0052642)
Genes: ACP3, ACP6, EPHX2, PLPP6, PLPPR1, PLPPR4

## Type 1 Melanocortin Receptor Binding (GO:0070996)
Genes: AGRP, ASIP, MRAP, MRAP2, POMC

## Adenylate Cyclase Activator Activity (GO:0010856)
Genes: CALM1, CALM2, CALM3, GNAS, RAF1

## Adenylate Cyclase Regulator Activity (GO:0010854)
Genes: ADGRV1, CALM1, CALM2, CALM3, GNAI1, GNAS, GRM7, RAF1

## Chromo Shadow Domain Binding (GO:0070087)
Genes: ATRX, CHAF1A, LBR, NIPBL, SP100, TRIM28

## Roundabout Binding (GO:0048495)
Genes: LGR6, MYO9B, SLIT1, SLIT2, SLIT3, TGFB1I1

## Beta-galactoside (CMP) Alpha-2,3-Sialyltransferase Activity (GO:0003836)
Genes: C20orf173, ST3GAL1, ST3GAL2, ST3GAL3, ST3GAL4, ST3GAL5, ST3GAL6

## DeNEDDylase Activity (GO:0019784)
Genes: COPS4, COPS5, OTUB1, SENP8, UCHL3, USP21

## Alkane 1-Monooxygenase Activity (GO:0018685)
Genes: CYP4A11, CYP4A22, CYP4F12, CYP4F2, CYP4F8

## All-trans Retinal Binding (GO:0005503)
Genes: ABCA4, ADH4, CYP27C1, CYP2W1, OPN3

## Membrane Potential Driven Uniporter Activity (GO:0022810)
Genes: SLC17A6, SLC17A7, SLC17A8, SLC17A9, UCP2

## Alpha-(1->3)-fucosyltransferase Activity (GO:0046920)
Genes: FUT3, FUT4, FUT5, FUT6, FUT7, FUT9, POFUT3, POFUT4

## Sequence-specific Single Stranded DNA Binding (GO:0098847)
Genes: HNRNPA2B1, POT1, RAD50, RPA1, STN1

## Alpha-N-acetylgalactosaminide Alpha-2,6-Sialyltransferase Activity (GO:0001665)
Genes: ST6GALNAC1, ST6GALNAC2, ST6GALNAC3, ST6GALNAC4, ST6GALNAC5, ST6GALNAC6

## Mitochondrion Targeting Sequence Binding (GO:0030943)
Genes: TIMM22, TOMM20, TOMM20L, TOMM22, TOMM40, TOMM40L, TOMM70

## CDP-alcohol Phosphatidyltransferase Activity (GO:0017169)
Genes: CDIPT, CDS1, CEPT1, CHPT1, PGS1, SELENOI

## Alpha-amylase Activity (GO:0004556)
Genes: AMY1A, AMY1B, AMY1C, AMY2A, AMY2B

## Alpha-glucosidase Activity (GO:0090599)
Genes: AGL, GAA, GANAB, GANC, MGAM, MGAM2, MOGS, SI

## Alpha-ketoglutarate Transmembrane Transporter Activity (GO:0015139)
Genes: SLC13A2, SLC13A3, SLC22A6, SLC22A7, SLC25A11, SLC25A21

## Amino Acid:Monoatomic Cation Antiporter Activity (GO:0140848)
Genes: SLC25A12, SLC25A13, SLC32A1, SLC38A3, SLC38A5

## Amino Acid:Proton Symporter Activity (GO:0005280)
Genes: SLC25A18, SLC25A22, SLC32A1, SLC36A1, SLC36A2, SLC36A3

## Endogenous Lipid Antigen Binding (GO:0030883)
Genes: CD1A, CD1B, CD1C, CD1D, CD1E

## Androsterone Dehydrogenase [NAD(P)+] Activity (GO:0047023)
Genes: AKR1C1, AKR1C2, AKR1C3, AKR1C4, DHRS9, HSD17B6, RDH16, RDH5

## Arachidonate-CoA Ligase Activity (GO:0047676)
Genes: ACSBG2, ACSL1, ACSL3, ACSL4, ACSL5, ACSL6

## L-leucine Transmembrane Transporter Activity (GO:0015190)
Genes: SLC38A9, SLC3A2, SLC43A1, SLC43A2, SLC7A5, SLC7A8

## Aryl Hydrocarbon Receptor Binding (GO:0017162)
Genes: ARNT, ARNT2, BMAL1, NCOA2, TAF4, TAF6, TBP

## NAD Transmembrane Transporter Activity (GO:0051724)
Genes: SLC25A17, SLC25A47, SLC25A51, SLC25A52, SLC25A53

## Protein-arginine Deiminase Activity (GO:0004668)
Genes: PADI1, PADI2, PADI3, PADI4, PADI6

## Aspartic Endopeptidase Activity, Intramembrane Cleaving (GO:0042500)
Genes: HM13, PSEN1, PSEN2, SPPL2A, SPPL2B, SPPL2C, SPPL3

## Trace-amine Receptor Activity (GO:0001594)
Genes: OR5AN1, TAAR1, TAAR2, TAAR5, TAAR6, TAAR8, TAAR9

## BH Domain Binding (GO:0051400)
Genes: BAX, BCL2, BCL2L1, IRGM, MCL1, RACK1

## BH3 Domain Binding (GO:0051434)
Genes: BAX, BCL2, BCL2L1, IRGM, MCL1, RACK1

## BMP Receptor Activity (GO:0098821)
Genes: ACVR1, ACVR2A, ACVRL1, BMPR1A, BMPR1B, BMPR2, HJV, SOSTDC1

## G Protein-Coupled Glutamate Receptor Binding (GO:0035256)
Genes: FYN, HOMER1, HOMER2, HOMER3, NECAB2, NHERF1, NHERF2, PRNP

## Benzodiazepine Receptor Binding (GO:0030156)
Genes: DBI, RIMBP3, RIMBP3B, RIMBP3C, TSPOAP1

## Beta-1,3-galactosyltransferase Activity (GO:0048531)
Genes: B3GALNT1, B3GALT1, B3GALT2, B3GALT4, B3GALT5, C1GALT1, C1GALT1C1

## Beta-2 Adrenergic Receptor Binding (GO:0031698)
Genes: AKAP5, GNAS, NEDD4, NHERF1, PDE4D

## RNA 2'-O-methyltransferase Activity (GO:0062105)
Genes: BCDIN3D, FBLL1, FTSJ3, HENMT1, MRM1, MRM2, MRM3

## Gi/o-coupled Serotonin Receptor Activity (GO:0001586)
Genes: HTR1A, HTR1B, HTR1D, HTR1E, HTR1F, HTR5A

